Gene list: acr
Organism: Homo sapiens
Source: Harmonizome dataset GeneRIF Biological Term Annotations
Set type: biological term
Association: gene-biological term associations from literature-supported statements describing functions of genes
Measurement: association by literature curation
acrosin. Acrosin is the major proteinase present in the acrosome of mature spermatozoa. It is a typical serine proteinase with trypsin-like specificity. It is stored in the acrosome in its precursor form, proacrosin. The active enzyme functions in the lysis of the zona pellucida, thus facilitating penetration of the sperm through the innermost glycoprotein layers of the ovum. The mRNA for proacrosin is synthesized only in the postmeiotic stages of spermatogenesis. In humans proacrosin first appears in the haploid spermatids. [provided by RefSeq, Jul 2008] (NCBI Entrez Gene Database, 49)

Genes (11):
GAPDHS CST3 ALOX12 SPATA22 ACKR2 LCN2 ARRB1 ACR MND1 FGF21 MBL2
